GO term: nucleosomal DNA binding
Species: Bos taurus
Database: Gene Ontology annotations
Description: Binding to the DNA portion of a nucleosome.
Identifier: GO:0031492
Parent terms: is a chromatin DNA binding; is a nucleosome binding
Aspect: molecular function
Evidence codes: IBA biological aspect of ancestor; IEA electronic annotation; ISS sequence or structural similarity

Genes annotated directly (3):
- VRK1 (VRK serine/threonine kinase 1): enables, ISS
- H1-8 (H1.8 linker histone): enables, ISS; IBA
- HMGA2 (high mobility group AT-hook 2): enables, ISS

Genes annotated directly: enables, IEA (12):
- HMGN5 (high mobility group nucleosome binding domain 5)
- HMGN2 (high mobility group nucleosomal binding domain 2)
- LOC786256 (high mobility group nucleosome-binding domain-containing protein 4)
- E1BC56
- RCC1 (regulator of chromosome condensation 1)
- MACROH2A1 (macroH2A.1 histone)
- HMGN1 (high mobility group nucleosome binding domain 1)
- LOC132346797 (non-histone chromosomal protein HMG-17-like)
- HMGN3 (high mobility group nucleosomal binding domain 3)
- H2AZ1 (H2A.Z variant histone 1)
- HMGN4 (high mobility group nucleosomal binding domain 4)
- A0A3Q1LT45

Genes annotated directly: enables, IBA (8):
H1-1, H1-4, H1-0, H1-3, H1-9, H1-2, H1-10, H1-7
